Organism: Mus musculus
Source: Alliance of Genome Resources disease annotations
Evidence codes: IEA electronic annotation; TAS traceable author statement

Associated genes (78):
- Casp12 (caspase 12): marker via orthology, IEA based on Casp12 (Rno)
- Egfbp2 (epidermal growth factor binding protein type B): marker via orthology, IEA based on Klk1 (Rno)
- Egr1 (early growth response 1): marker via orthology, IEA based on Egr1 (Rno)
- Il18 (interleukin 18): marker via orthology, IEA based on Il18 (Rno)
- Il15 (interleukin 15): implicated via orthology, IEA based on Il15 (Rno)
- Ccl12 (C-C motif chemokine ligand 12): implicated via orthology, IEA based on CCL2 (Hsa)
- Htr2a (5-hydroxytryptamine (serotonin) receptor 2A): implicated via orthology, IEA based on Htr2a (Rno)
- Smo (smoothened, frizzled class receptor): marker via orthology, IEA based on Smo (Rno)
- Fdx1 (ferredoxin 1): marker via orthology, IEA based on Fdx1 (Rno)
- Serpina1d (serine (or cysteine) peptidase inhibitor, clade A, member 1D): marker via orthology, IEA based on Serpina1 (Rno)
- Vcam1 (vascular cell adhesion molecule 1): marker via orthology, IEA based on VCAM1 (Hsa)
- Klk1b16 (kallikrein 1-related peptidase b16): marker via orthology, IEA based on Klk1 (Rno)
- Try10 (trypsin 10): implicated via orthology, IEA based on PRSS1 (Hsa)
- Pparg (peroxisome proliferator activated receptor gamma): implicated via orthology, IEA based on Pparg (Rno)
- Klk1b4 (kallikrein 1-related pepidase b4): marker via orthology, IEA based on Klk1 (Rno)
- Klk1b22 (kallikrein 1-related peptidase b22): marker via orthology, IEA based on Klk1 (Rno)
- Tbxa2r (thromboxane A2 receptor): implicated via orthology, IEA based on Tbxa2r (Rno)
- Casp3 (caspase 3): marker via orthology, IEA based on Casp3 (Rno)
- Klk1b11 (kallikrein 1-related peptidase b11): marker via orthology, IEA based on Klk1 (Rno)
- Bdkrb2 (bradykinin receptor, beta 2): implicated via orthology, IEA based on Bdkrb2 (Rno)
- Prss2 (serine protease 2): implicated via orthology, IEA based on PRSS1 (Hsa) | marker via orthology, IEA based on Prss2 (Rno)
- Tlr3 (toll-like receptor 3): marker via orthology, IEA based on Tlr3 (Rno)
- Ikbkg (inhibitor of kappaB kinase gamma): implicated via orthology, IEA based on Ikbkg (Rno)
- Ccl5 (C-C motif chemokine ligand 5): implicated via orthology, IEA based on CCL5 (Hsa) | marker via orthology, IEA based on Ccl5 (Rno)
- Bnip3l (BCL2/adenovirus E1B interacting protein 3-like): marker via orthology, IEA based on Bnip3l (Rno)
- Klk1b21 (kallikrein 1-related peptidase b21): marker via orthology, IEA based on Klk1 (Rno)
- Try5 (trypsin 5): implicated via orthology, IEA based on PRSS1 (Hsa)
- Lepr (leptin receptor): implicated via orthology, IEA based on Lepr (Rno)
- Klk1 (kallikrein 1): marker via orthology, IEA based on Klk1 (Rno)
- Klk1b8 (kallikrein 1-related peptidase b8): marker via orthology, IEA based on Klk1 (Rno)
- Tacr1 (tachykinin receptor 1): implicated via orthology, IEA based on Tacr1 (Rno)
- Fga (fibrinogen alpha chain): marker via orthology, IEA based on Fga (Rno)
- Dusp6 (dual specificity phosphatase 6): marker via orthology, IEA based on Dusp6 (Rno)
- Fgg (fibrinogen gamma chain): marker via orthology, IEA based on Fgg (Rno)
- Prss3l (serine protease 3 like): implicated via orthology, IEA based on PRSS1 (Hsa)
- Met (met proto-oncogene, receptor tyrosine kinase): marker via orthology, IEA based on Met (Rno)
- Xdh (xanthine dehydrogenase): marker via orthology, IEA based on Xdh (Rno)
- Serpina1e (serine (or cysteine) peptidase inhibitor, clade A, member 1E): marker via orthology, IEA based on Serpina1 (Rno)
- Cel (carboxyl ester lipase): implicated, TAS (Cel<em2(CEL/CELP)Zlia>) PMID:35398595
- Serpina1b (serine (or cysteine) preptidase inhibitor, clade A, member 1B): marker via orthology, IEA based on Serpina1 (Rno)
- Spink1 (serine peptidase inhibitor, Kazal type 1): implicated via orthology, IEA based on SPINK1 (Hsa)
- Elane (elastase, neutrophil expressed): implicated via orthology, IEA based on Elane (Rno)
- Prss1 (serine protease 1 (trypsin 1)): implicated via orthology, IEA based on PRSS1 (Hsa)
- Reg3b (regenerating islet-derived 3 beta): marker via orthology, IEA based on Reg3b (Rno)
- Sell (selectin, lymphocyte): marker via orthology, IEA based on Sell (Rno)
- Klk1b9 (kallikrein 1-related peptidase b9): marker via orthology, IEA based on Klk1 (Rno)
- Dusp10 (dual specificity phosphatase 10): marker via orthology, IEA based on Dusp10 (Rno)
- Tlr2 (toll-like receptor 2): marker via orthology, IEA based on Tlr2 (Rno)
- Icam1 (intercellular adhesion molecule 1): marker via orthology, IEA based on ICAM1 (Hsa), Icam1 (Rno)
- Fgf21 (fibroblast growth factor 21): implicated via orthology, IEA based on FGF21 (Hsa)
- Il13 (interleukin 13): marker via orthology, IEA based on IL13 (Hsa), Il13 (Rno)
- Dusp1 (dual specificity phosphatase 1): marker via orthology, IEA based on Dusp1 (Rno)
- Nod2 (nucleotide-binding oligomerization domain containing 2): marker via orthology, IEA based on Nod2 (Rno)
- Serpina1c (serine (or cysteine) peptidase inhibitor, clade A, member 1C): marker via orthology, IEA based on Serpina1 (Rno)
- Tlr4 (toll-like receptor 4): marker via orthology, IEA based on Tlr4 (Rno)
- Prss3 (serine protease 3): implicated via orthology, IEA based on PRSS1 (Hsa)
- Fgb (fibrinogen beta chain): marker via orthology, IEA based on Fgb (Rno)
- Hsp90ab1 (heat shock protein 90 alpha (cytosolic), class B member 1): marker via orthology, IEA based on Hsp90ab1 (Rno)
- Serping1 (serine (or cysteine) peptidase inhibitor, clade G, member 1): implicated via orthology, IEA based on SERPING1 (Hsa)
- Prss1l (serine protease 1 (trypsin 1) like): implicated via orthology, IEA based on PRSS1 (Hsa)
- Klk1b1 (kallikrein 1-related peptidase b1): marker via orthology, IEA based on Klk1 (Rno)
- Klk1b3 (kallikrein 1-related peptidase b3): marker via orthology, IEA based on Klk1 (Rno)
- Klk1b26 (kallikrein 1-related petidase b26): marker via orthology, IEA based on Klk1 (Rno)
- Ctrb1 (chymotrypsinogen B1): marker via orthology, IEA based on Ctrb1 (Rno)
- Ccl2 (C-C motif chemokine ligand 2): marker via orthology, IEA based on Ccl2 (Rno) | implicated via orthology, IEA based on CCL2 (Hsa), Ccl2 (Rno)
- Camp (cathelicidin antimicrobial peptide): marker via orthology, IEA based on Camp (Rno)
- Egf (epidermal growth factor): marker via orthology, IEA based on EGF (Hsa)
- Klk1b24 (kallikrein 1-related peptidase b24): marker via orthology, IEA based on Klk1 (Rno)
- Serpina1a (serine (or cysteine) peptidase inhibitor, clade A, member 1A): marker via orthology, IEA based on Serpina1 (Rno)
- Pdgfa (platelet derived growth factor, alpha): marker via orthology, IEA based on Pdgfa (Rno)
- Pdgfb (platelet derived growth factor subunit B): marker via orthology, IEA based on PDGFB (Hsa)
- Cnr2 (cannabinoid receptor 2): marker via orthology, IEA based on Cnr2 (Rno)
- Il1b (interleukin 1 beta): implicated via orthology, IEA based on Il1b (Rno)
- Cpa1 (carboxypeptidase A1, pancreatic): implicated, TAS (Cpa1<tm1.1Satom>) PMID:30045879
- Klk1b27 (kallikrein 1-related peptidase b27): marker via orthology, IEA based on Klk1 (Rno)
- Ctsl (cathepsin L): marker via orthology, IEA based on Ctsl (Rno)
- Try4 (trypsin 4): implicated via orthology, IEA based on PRSS1 (Hsa)
- Klk1b5 (kallikrein 1-related peptidase b5): marker via orthology, IEA based on Klk1 (Rno)

Further genes annotated to more specific terms (89):
- Adcyap1 (adenylate cyclase activating polypeptide 1)
- Ager (advanced glycosylation end product-specific receptor)
- Apoa4 (apolipoprotein A-IV)
- Arg1 (arginase, liver)
- Atp2a2 (ATPase, Ca++ transporting, cardiac muscle, slow twitch 2)
- Bad (BCL2-associated agonist of cell death)
- Bcl2l1 (BCL2-like 1)
- Becn1 (beclin 1, autophagy related)
- Birc5 (baculoviral IAP repeat-containing 5)
- Bmi1 (Bmi1 proto-oncogene, polycomb ring finger)
- Btg2 (BTG anti-proliferation factor 2)
- Ca1 (carbonic anhydrase 1)
- Ca2 (carbonic anhydrase 2)
- Calca (calcitonin/calcitonin-related polypeptide, alpha)
- Cbs (cystathionine beta-synthase)
- Cck (cholecystokinin)
- Cd163 (CD163 antigen)
- Cd46 (CD46 antigen, complement regulatory protein)
- Cd59a (CD59a antigen)
- Cd59b (CD59b antigen)
- Cdkn1a (cyclin dependent kinase inhibitor 1A)
- Cftr (CF transmembrane conductance regulator)
- Col1a1 (collagen, type I, alpha 1)
- Ctrc (chymotrypsin C)
- Ctsb (cathepsin B)
- Cx3cl1 (C-X3-C motif chemokine ligand 1)
- Cxcl1 (C-X-C motif chemokine ligand 1)
- Cxcl2 (C-X-C motif chemokine ligand 2)
- Cygb (cytoglobin)
- Dll1 (delta like canonical Notch ligand 1)
- Ednra (endothelin receptor type A)
- F3 (coagulation factor III, tissue factor)
- F7 (coagulation factor VII)
- Gli1 (GLI-Kruppel family member GLI1)
- Gss (glutathione synthetase)
- H2-Ab1 (histocompatibility 2, class II antigen A, beta 1)
- Hmgb1 (high mobility group box 1)
- Hspa5 (heat shock protein family A (Hsp70) member 5)
- Ifng (interferon gamma)
- Il10 (interleukin 10)
- Il17a (interleukin 17A)
- Il1rn (interleukin 1 receptor antagonist)
- Il4 (interleukin 4)
- Il6 (interleukin 6)
- Irf9 (interferon regulatory factor 9)
- Jag1 (jagged 1)
- Jak1 (Janus kinase 1)
- Kit (Kit proto-oncogene receptor tyrosine kinase)
- Kmo (kynurenine 3-monooxygenase)
- Kras (Kras proto-oncogene, GTPase)
- Lep (leptin)
- Mdm2 (MDM2 proto-oncogene)
- Mif (macrophage migration inhibitory factor (glycosylation-inhibiting factor))
- Mir155 (microRNA 155)
- Mmp2 (matrix metallopeptidase 2)
- Mtnr1b (melatonin receptor 1B)
- Nfkbia (nuclear factor of kappa light polypeptide gene enhancer in B cells inhibitor, alpha)
- Ngf (nerve growth factor)
- Ngfr (nerve growth factor receptor (TNFR superfamily, member 16))
- Nos1 (nitric oxide synthase 1, neuronal)
- Nos2 (nitric oxide synthase 2, inducible)
- Nqo1 (NAD(P)H dehydrogenase, quinone 1)
- Pdx1 (pancreatic and duodenal homeobox 1)
- Proc (protein C)
- Procr (protein C receptor, endothelial)
- Prss3b (serine protease 3B)
- Ptafr (platelet-activating factor receptor)
- Ptch1 (patched 1)
- Reg1 (regenerating islet-derived 1)
- Reg2 (regenerating islet-derived 2)
- Reg3a (regenerating islet-derived 3 alpha)
- Rela (Rela proto-oncogene, NFKB subunit)
- Rnf2 (ring finger protein 2)
- Selp (selectin, platelet)
- Serpinc1 (serine (or cysteine) peptidase inhibitor, clade C (antithrombin), member 1)
- Serpine1 (serine (or cysteine) peptidase inhibitor, clade E, member 1)
- Serpinf1 (serine (or cysteine) peptidase inhibitor, clade F, member 1)
- Serpinf2 (serine (or cysteine) peptidase inhibitor, clade F, member 2)
- Tbxas1 (thromboxane A synthase 1, platelet)
- Tgfb1 (transforming growth factor, beta 1)
- Tlr9 (toll-like receptor 9)
- Tnf (tumor necrosis factor)
- Tnfrsf1a (tumor necrosis factor receptor superfamily, member 1a)
- Tnfrsf1b (tumor necrosis factor receptor superfamily, member 1b)
- Trem1 (triggering receptor expressed on myeloid cells 1)
- Ugt1a7c (UDP glucuronosyltransferase 1 family, polypeptide A7C)
- Ugt1a8 (UDP glucuronosyltransferase 1 family, polypeptide A8)
- Ugt1a9 (UDP glucuronosyltransferase 1 family, polypeptide A9)
- Vwf (Von Willebrand factor)

Disease: pancreatitis
A pancreas disease that is characterized by inflammation of the pancreas.
Identifier: DOID:4989
Synonyms: pancreatitides
Parent terms: is a pancreas disease; is a Inflammation
Child terms with annotated genes: chronic pancreatitis (37); acute pancreatitis (77); alcoholic pancreatitis (7)
